# Renal interstitial fibrosis

Organism: Homo sapiens
Source: DisGeNET, all sources
Class: Disease or Syndrome

Score 0.1 to 0.3 (1):
TGFB1

Score below 0.1, mostly text-mined (137):
- MIR21 (microRNA 21)
- NRK (Nik related kinase)
- CTNNB1 (catenin beta 1)
- HGF (hepatocyte growth factor)
- STAT3 (signal transducer and activator of transcription 3)
- ACTB (actin beta)
- ADORA2A (adenosine A2a receptor)
- AIF1 (allograft inflammatory factor 1)
- BCL2 (BCL2 apoptosis regulator)
- CST3 (cystatin C)
- GABPA (GA binding protein transcription factor subunit alpha)
- HIF1A (hypoxia inducible factor 1 subunit alpha)
- IL1B (interleukin 1 beta)
- ILK (integrin linked kinase)
- SMAD3 (SMAD family member 3)
- NFE2L2 (NFE2 like bZIP transcription factor 2)
- NOTCH1 (notch receptor 1)
- SERPINE1 (serpin family E member 1)
- PIK3CA (phosphatidylinositol-4,5-bisphosphate 3-kinase catalytic subunit alpha)
- PIK3CB (phosphatidylinositol-4,5-bisphosphate 3-kinase catalytic subunit beta)
- PIK3CD (phosphatidylinositol-4,5-bisphosphate 3-kinase catalytic subunit delta)
- PIK3CG (phosphatidylinositol-4,5-bisphosphate 3-kinase catalytic subunit gamma)
- THBS1 (thrombospondin 1)
- TLR4 (toll like receptor 4)
- TNF (tumor necrosis factor)
- TP53 (tumor protein p53)
- CRISP2 (cysteine rich secretory protein 2)
- KL (klotho)
- SPZ1 (spermatogenic leucine zipper 1)
- PRSS55 (serine protease 55)
- MIR29C (microRNA 29c)
- HOTAIR (HOX transcript antisense RNA)
- AGT (angiotensinogen)
- AGTR2 (angiotensin II receptor type 2)
- ARRB1 (arrestin beta 1)
- BMI1 (BMI1 proto-oncogene, polycomb ring finger)
- BMP2 (bone morphogenetic protein 2)
- C3 (complement C3)
- CD68 (CD68 molecule)
- CDH1 (cadherin 1)
- CDKN1A (cyclin dependent kinase inhibitor 1A)
- CCR5 (C-C motif chemokine receptor 5)
- DNAH8 (dynein axonemal heavy chain 8)
- EGR1 (early growth response 1)
- ELAVL2 (ELAV like RNA binding protein 2)
- EPHB2 (EPH receptor B2)
- EPO (erythropoietin)
- F2R (coagulation factor II thrombin receptor)
- FABP4 (fatty acid binding protein 4)
- FHL2 (four and a half LIM domains 2)
- FN1 (fibronectin 1)
- FUT8 (fucosyltransferase 8)
- GDNF (glial cell derived neurotrophic factor)
- GSTA3 (glutathione S-transferase alpha 3)
- IL1A (interleukin 1 alpha)
- IL6 (interleukin 6)
- CXCL8 (C-X-C motif chemokine ligand 8)
- IL17A (interleukin 17A)
- IL18 (interleukin 18)
- KRT1 (keratin 1)
- LRP2 (LDL receptor related protein 2)
- SMAD2 (SMAD family member 2)
- MAP3K5 (mitogen-activated protein kinase kinase kinase 5)
- MMP2 (matrix metallopeptidase 2)
- MMP9 (matrix metallopeptidase 9)
- MT1B (metallothionein 1B)
- MTTP (microsomal triglyceride transfer protein)
- MYD88 (MYD88 innate immune signal transduction adaptor)
- MYO1C (myosin IC)
- DDR2 (discoidin domain receptor tyrosine kinase 2)
- PDGFA (platelet derived growth factor subunit A)
- PKM (pyruvate kinase M1/2)
- PLAT (plasminogen activator, tissue type)
- PLG (plasminogen)
- PPID (peptidylprolyl isomerase D)
- MAPK1 (mitogen-activated protein kinase 1)
- MAPK8 (mitogen-activated protein kinase 8)
- LGMN (legumain)
- PTEN (phosphatase and tensin homolog)
- CLEC11A (C-type lectin domain containing 11A)
- CCL5 (C-C motif chemokine ligand 5)
- CXCL6 (C-X-C motif chemokine ligand 6)
- SOAT1 (sterol O-acyltransferase 1)
- SPP1 (secreted phosphoprotein 1)
- MAP3K7 (mitogen-activated protein kinase kinase kinase 7)
- TBX1 (T-box transcription factor 1)
- HNF1B (HNF1 homeobox B)
- NR2C2 (nuclear receptor subfamily 2 group C member 2)
- TRPC6 (transient receptor potential cation channel subfamily C member 6)
- TXN (thioredoxin)
- VEGFA (vascular endothelial growth factor A)
- VEGFC (vascular endothelial growth factor C)
- VIM (vimentin)
- XIST (X inactive specific transcript)
- FGF23 (fibroblast growth factor 23)
- SOCS1 (suppressor of cytokine signaling 1)
- NR1I2 (nuclear receptor subfamily 1 group I member 2)
- APLN (apelin)
- SOCS3 (suppressor of cytokine signaling 3)
- ATG5 (autophagy related 5)
- ADAMTS1 (ADAM metallopeptidase with thrombospondin type 1 motif 1)
- PPIF (peptidylprolyl isomerase F)
- NOD1 (nucleotide binding oligomerization domain containing 1)
- GPNMB (glycoprotein nmb)
- FST (follistatin)
- LEFTY1 (left-right determination factor 1)
- PPARGC1A (PPARG coactivator 1 alpha)
- MMRN1 (multimerin 1)
- TPSD1 (tryptase delta 1)
- DIANPH
- HAVCR1 (hepatitis A virus cellular receptor 1)
- RGCC (regulator of cell cycle)
- ANGPT4 (angiopoietin 4)
- RHOF (ras homolog family member F, filopodia associated)
- ELP2 (elongator acetyltransferase complex subunit 2)
- NOD2 (nucleotide binding oligomerization domain containing 2)
- SLC52A2 (solute carrier family 52 member 2)
- RNF34 (ring finger protein 34)
- IL33 (interleukin 33)
- NIBAN1 (niban apoptosis regulator 1)
- LAYN (layilin)
- PWAR1 (Prader Willi/Angelman region RNA 1)
- FFAR4 (free fatty acid receptor 4)
- MIR132 (microRNA 132)
- MIR199A1 (microRNA 199a-1)
- MIR199A2 (microRNA 199a-2)
- MIR216A (microRNA 216a)
- MIR29A (microRNA 29a)
- MIR29B1 (microRNA 29b-1)
- MIR29B2 (microRNA 29b-2)
- MIR34A (microRNA 34a)
- MIR93 (microRNA 93)
- MIR342 (microRNA 342)
- MIR382 (microRNA 382)
- MIR376B (microRNA 376b)
- LINC00963 (long independently transcribed non-coding RNA 963)
- COMMD3-BMI1 (COMMD3-BMI1 readthrough)

UMLS: C0235989
